Disease: Pierson syndrome
Species: Homo sapiens
Database: DisGeNET, all sources
UMLS: C1836876
Class: Disease or Syndrome

Score 0.3 or more (1):
LAMB2

Score 0.1 to 0.3 (1):
- TNS2 (tensin 2)

Score below 0.1, mostly text-mined (5):
COL4A3, LAMA2, NPHS1, NPHS2, RAPGEF5
